Solute carrier family 75 (SLC75)
Homo sapiens, HGNC gene groups

Identifier: HGNC group 3359
Parent terms: subgroup of Solute carrier families (SLC)

Members (1):
- SLC75A1 (solute carrier family 75 member 1)
